# GOBP_HYPOTHALAMUS_DEVELOPMENT

Organism: Homo sapiens
Source: MSigDB 2026.2.Hs, GO biological process

hypothalamus development

Members (21):
- NKX2-1 (NK2 homeobox 1)
- FOXB1 (forkhead box B1)
- NKX2-6 (NK2 homeobox 6)
- BLOC1S6 (biogenesis of lysosomal organelles complex 1 subunit 6)
- CTNNB1 (catenin beta 1)
- SOX3 (SRY-box transcription factor 3)
- RAB3GAP1 (RAB3 GTPase activating protein catalytic subunit 1)
- PLXNA1 (plexin A1)
- NRP2 (neuropilin 2)
- NR0B1 (nuclear receptor subfamily 0 group B member 1)
- NRP1 (neuropilin 1)
- HAP1 (huntingtin associated protein 1)
- PRDM13 (PR/SET domain 13)
- UQCRQ (ubiquinol-cytochrome c reductase complex III subunit VII)
- PLXNA3 (plexin A3)
- SRD5A2 (steroid 5 alpha-reductase 2)
- GRIN3A (glutamate ionotropic receptor NMDA type subunit 3A)
- NDNF (neuron derived neurotrophic factor)
- SRD5A1 (steroid 5 alpha-reductase 1)
- NCOA1 (nuclear receptor coactivator 1)
- SEMA3E (semaphorin 3E)

Exact source: GO:0021854
